spindle pole bodies present in increased numbers during vegetative growth
Schizosaccharomyces pombe, PomBase single-locus phenotype annotations

A physical cellular phenotype  observed in the vegetative growth phase of the life cycle in which cells contain more spindle pole bodies (SPBs) than normal. In this phenotype, extra SPBs typically contain normal components but seldom attach to spindle microtubules.

Identifier: FYPO:0006801
Synonyms: excess mitotic spindle pole bodies present; excess spindle pole bodies present during vegetative growth; extra spindle pole bodies present during vegetative growth; multiple mitotic spindle pole bodies; SPBs present in increased numbers during vegetative growth; spindle pole bodies present in greater numbers during vegetative growth
Parent terms: is a abnormal subcellular component during vegetative growth

Genes whose perturbation gives this phenotype (1):
- cut11 (spindle pole body docking protein Cut11): cut11-2 (amino_acid_mutation, Not assayed or wild type, microscopy) PMID:9763447
